# Feminization

Organism: Rattus norvegicus
Source: Rat Genome Database disease ontology annotations
Evidence codes: ISO sequence orthology

Development of female secondary SEX CHARACTERISTICS in the MALE. It is due to the effects of estrogenic metabolites of precursors from endogenous or exogenous sources, such as ADRENAL GLANDS or therapeutic drugs.

Genes annotated directly (1):
- Esr1 (estrogen receptor 1): ISO from CTD PMID:22275727

Identifier: DOID:9006421
Synonyms: Feminizations
Parent terms: is a Signs and Symptoms
